Compounds and their targets, Probes & Drugs
Organism: Homo sapiens

PD190401: SCN9A (biochemical pActivity 5.46)
PD191014: SCN9A (biochemical pActivity 5.46)
PD191267: SCN9A (biochemical pActivity 5.46)
PD190871: SCN9A (biochemical pActivity 5.47)
PD191136: SCN9A (biochemical pActivity 5.47)
PD191137: SCN9A (biochemical pActivity 5.47)
PD191264: SCN9A (biochemical pActivity 5.47)
PD191265: SCN9A (biochemical pActivity 5.47)
PD191376: SCN9A (biochemical pActivity 5.47)
PD191377: SCN9A (biochemical pActivity 5.47)
PD191894: SCN9A (biochemical pActivity 5.47); SCN1A (biochemical pActivity 5.1); SCN5A (biochemical pActivity 4.42)
PD190055: SCN9A (biochemical pActivity 5.47; cellular pActivity 5.47)
PD190622: SCN9A (biochemical pActivity 5.48)
PD190633: SCN9A (biochemical pActivity 5.48)
PD191013: SCN9A (biochemical pActivity 5.48)
PD191263: SCN9A (biochemical pActivity 5.48)
PD191485: SCN9A (biochemical pActivity 5.48)
PD191486: SCN9A (biochemical pActivity 5.48)
PD189216: SCN9A (biochemical pActivity 5.48; cellular pActivity 5.48)
PD191964: SCN9A (biochemical pActivity 5.48; cellular pActivity 5.48); SCN5A (biochemical pActivity 4.62; cellular pActivity 4.62)
PD189516: SCN9A (biochemical pActivity 5.49)
PD190366: SCN9A (biochemical pActivity 5.49)
PD190105: SCN9A (biochemical pActivity 5.49; cellular pActivity 5.49)
PD189457: SCN9A (biochemical pActivity 5.49; cellular pActivity 5.5)
PD192267: SCN9A (biochemical pActivity 5.49; cellular pActivity 5.5)
PD189588: SCN9A (biochemical pActivity 5.4; cellular pActivity 5.4)
PD190235: SCN9A (biochemical pActivity 5.4; cellular pActivity 5.4)
PD189585: SCN9A (biochemical pActivity 5.4; cellular pActivity 5.4); KCNH2 (cellular pActivity 6.75)
PD190870: SCN9A (biochemical pActivity 5.5)
PD191374: SCN9A (biochemical pActivity 5.5)
PD191375: SCN9A (biochemical pActivity 5.5)
PD190737: SCN9A (biochemical pActivity 5.51)
PD190738: SCN9A (biochemical pActivity 5.51)
PD191012: SCN9A (biochemical pActivity 5.51)
PD191261: SCN9A (biochemical pActivity 5.51)
PD191262: SCN9A (biochemical pActivity 5.51)
PD191373: SCN9A (biochemical pActivity 5.51)
PD190350: SCN9A (biochemical pActivity 5.51; cellular pActivity 5.51); KCNH2 (biochemical pActivity 6.5)
PD189195: SCN9A (biochemical pActivity 5.52)
PD190259: SCN9A (biochemical pActivity 5.52)
